Relations of Homo sapiens LRCH3 in MSigDB transcription factor motif sets, through Pathway Commons

LRCH3 has its expression controlled by NRF1; SP1.